PER2 (Homo sapiens): relations recorded in MSigDB transcription factor motif sets

PER2 has its expression controlled by AR; ATF2; CEBPA; ELK1; FOXD1; FOXO4; GABPA; GABPB2; NF1; NFE2L2; NFIL3 [PMID 9427249, 18317514]; PAX2; PAX4; RFX1; SOX9.